Organism: Schizosaccharomyces pombe
Source: Gene Ontology annotations
Aspect: biological process
Evidence codes: IBA biological aspect of ancestor; IEA electronic annotation; ISS sequence or structural similarity

Genes annotated directly (4):
- SPOM_SPBC4.06 (acid phosphatase): involved in, ISS
- SPOM_SPBC409.18 (phosphatidic acid phosphatase): involved in, IEA; IBA
- crd1 (cardiolipin synthase/ hydrolase fusion protein Crd1;mitochondrial hydrolase, N-terminal portion of Crd1 fusion protein): involved in, IEA
- cho2 (phosphatidylethanolamine N-methyltransferase Cho2): involved in, IEA

Further genes annotated to more specific terms (114):
- fps1 (geranyltranstransferase Fps1)
- SPOM_SPAC630.12 (lipid phosphatase)
- plb3 (lysophospholipase Plb3)
- fig4 (inositol polyphosphate phosphatase)
- nus1 (ditrans,polycis-decaprenylcistransferase)
- gpi18 (dolichyl-phosphate-mannose--glycolipid alpha-mannosyltransferase PIGV)
- ptn1 (phosphatidylinositol-3,4,5-trisphosphate3-phosphatase Ptn1)
- pbn1 (GPI synthesis protein pig-X)
- gpi15 (pig-H family GPI synthesis protein)
- sur2 (sphingosine hydroxylase/sphingolipid delta-4 desaturase Sur2)
- nte1 (lysophospholipase)
- ale1 (MBOAT family O-acyltransferase)
- tam41 (putative protein Tam41)
- tol1 (3'(2'),5'-bisphosphate nucleotidase/inositol-1,4-bisphosphate 1-phosphatase)
- SPOM_SPBC1348.10C (phospholipase)
- ect1 (ethanolamine-phosphate cytidylyltransferase)
- imt2 (mannosyltransferase Imt2)
- mlg1 (1-acylglycerol-3-phosphate acyltransferase)
- arg82 (inositol polyphosphate kinase)
- vac7 (protein vac7)
- ept1 (CDP-alcohol phosphatidyltransferase class-I family protein)
- erg12 (mevalonate kinase Erg12)
- sec59 (dolichol kinase Sec59)
- syj2 (inositol-1,4,5-trisphosphate 5-phosphatase 2)
- ipk1 (inositol 1,3,4,5,6-pentakisphosphate (IP5) kinase)
- ted1 (phosphoprotein phosphatase)
- plb5 (phospholipase Plb5)
- sac12 (inositol polyphosphate phosphatase)
- gep4 (cardiolipin synthase PGP phosphatase domain-containing Gep4)
- plb4 (phospholipase)
- pgc1 (glycerophosphoryl diester phosphodiesterase)
- ymr1 (myotubularin family phosphatidylinositol-3-phosphatase)
- hmg1 (3-hydroxy-3-methylglutaryl-CoA reductase Hmg1)
- dpm2 (dolichol-phosphate mannosyltransferase regulatory subunit Dpm2)
- erg8 (phosphomevalonate kinase)
- cwh43 (glycosylceramide biosynthesis protein)
- arv1 (Arv1-like family protein Arv1)
- erg9 (squalene synthase Erg9)
- efr3 (protein efr3)
- scs7 (sphingolipid alpha-hydroxylase)
- rer2 (cis-prenyltransferase)
- gpi10 (pig-B family GPI synthesis protein)
- inp53 (inositol polyphosphate phosphatase)
- pcy1 (cholinephosphate cytidylyltransferase)
- dfg10 (steroid dehydrogenase)
- gup1 (MBOAT family O-acyltransferase)
- bbl1 (phosphatidate cytidylyltransferase)
- imt3 (mannosyltransferase Imt3)
- imt1 (inositol phosphorylceramide mannosyltransferase activity Imt1)
- SPOM_SPCC1450.15 (pig-F/3-ketosphinganine reductase fusion protein)
- pga3 (GPI-phospholipase A2 activity regulator)
- ncs1 (calcium-binding protein)
- its8 (pig-N family GPI synthesis protein)
- SPOM_SPAPB1A10.07C (sphingolipid biosynthesis protein)
- atg15 (autophagy-associated lipase Atg15)
- eki1 (choline kinase)
- gwt1 (glucosaminyl-phosphotidylinositol O-acyltransferase)
- gpi16 (pig-T family GPI synthesis protein)
- plg7 (1-alkyl-2-acetylglycerophosphocholine esterase)
- gpi8 (GPI-anchor transamidase)
- plb1 (lysophospholipase 1)
- gpc1 (transporter)
- mvd1 (diphosphomevalonate decarboxylase)
- stt4 (1-phosphatidylinositol 4-kinase Stt4)
- cld1 (cardiolipin-specific phospholipase Cld1)
- plb2 (phospholipase)
- kei1 (inositol phoshorylceramide synthase regulatory subunit Kei1)
- mug84 (pig-P phosphatidylinositol N-acetylglucosaminyltransferase subunit)
- idi1 (isopentenyl-diphosphate delta-isomerase Idi1)
- slc1 (1-acylglycerol-3-phosphate O-acyltransferase Slc1)
- psd2 (phosphatidylserine decarboxylase Psd2)
- vps66 (acyltransferase)
- fit1 (CoA pyrophosphatase (FIT) family lipid storage protein)
- syj1 (inositol-1,4,5-trisphosphate 5-phosphatase 1)
- gpi12 (pig-L family GPI synthesis protein)
- gpi3 (pig-A family phosphatidylinositol N-acetylglucosaminyltransferase subunit Gpi3)
- dpm1 (dolichyl-phosphate beta-D-mannosyltransferase catalytic subunit Dpm1)
- cho1 (phosphatidyl-N-dimethylethanolamine N-methyltransferase)
- sac11 (inositol polyphosphate phosphatase)
- ayr1 (1-acyldihydroxyacetone phosphate reductase)
- pik3 (phosphatidylinositol 3-kinase Pik3)
- gpi7 (GPI anchor biosynthesis protein Gpi7)
- lsb6 (1-phosphatidylinositol 4-kinase Lsb6)
- aur1 (inositol phosphorylceramide synthase Aur1)
- pps1 (CDP-diacylglycerol-serine O-phosphatidyltransferase Pps1)
- gpi1 (phosphatidylinositol N-acetylglucosaminyltransferase)
- gde1 (glycerophosphoryl diester phosphodiesterase Gde1)
- gaa1 (GPI-anchor transamidase complex subunit Gaa1)
- sct1 (glycerol-3-phosphate O-acyltransferase)
- gab1 (Pig-U family GPI transamidase subunit)
- vac14 (phosphatidylinositol synthesis protein)
- gpi17 (putative pig-S family phosphatidylinositol-glycan biosynthesis protein)
- psd3 (phosphatidylserine decarboxylase Psd3)
- gpi14 (pig-M family mannosyltransferase)
- spo9 (ER farnesyl pyrophosphate synthetase Erg20)
- pvg2 (Golgi 4,6-pyruvylated galactose (PvGal) residue biosynthesis protein Pvg2)
- pld1 (phospholipase D Pld1)
- vps38 (phophatidylinositol 3-kinase complex subunit Vps38)
- dpm3 (dolichol-phosphate mannosyltransferase subunit 3)
- fab1 (1-phosphatidylinositol-3-phosphate 5-kinase Fab1)
- pgs1 (CDP-diacylglycerol--glycerol-3-phosphate 3-phosphatidyltransferase)
- SPOM_SPAC227.19C (uncharacterized protein)
- gpi13 (pig-O family ethanolamine phosphate transferase)
- its3 (1-phosphatidylinositol-4-phosphate 5-kinase)
- kcs1 (inositol polyphosphate kinase)
- atg6 (beclin family protein)
- gpi2 (pig-C family GPI synthesis protein)
- pis1 (CDP-diacylglycerol--inositol 3-phosphatidyltransferase)
- pga1 (GPI-mannosyltransferase II complex subunit Pga1)
- psd1 (phosphatidylserine decarboxylase Psd1)
- ptp4 (phosphatidate cytidylyltransferase Ptp4)
- smp3 (alpha-1,2-mannosyltransferase)
- ayr2 (dehydrogenase)
- pik1 (1-phosphatidylinositol 4-kinase Pik1)

GO term: phospholipid metabolic process
The chemical reactions and pathways involving phospholipids, any lipid containing phosphoric acid as a mono- or diester.
Identifier: GO:0006644
Synonyms: phospholipid metabolism
Parent terms: is a lipid metabolic process; is a organophosphate metabolic process
Child terms with annotated genes: glycerophospholipid metabolic process (94); inositol phosphoceramide metabolic process (8); phospholipid biosynthetic process (97); phospholipid catabolic process (12); geranyl diphosphate metabolic process (2); geranylgeranyl diphosphate metabolic process (2); farnesyl diphosphate metabolic process (4); isopentenyl diphosphate metabolic process (5); dimethylallyl diphosphate metabolic process (3)
